# peptidyl-arginine modification

Organism: Candida albicans SC5314
Source: Gene Ontology annotations
Aspect: biological process
Evidence codes: IMP mutant phenotype

The modification of peptidyl-arginine.

Genes annotated directly (1):
- HMT1 (protein-arginine omega-N methyltransferase): acts upstream of or within, IMP PMID:17483287

Identifier: GO:0018195
Parent terms: is a protein modification process
